Gene set: npp-19
Species: Caenorhabditis elegans
Database: WormEnrichr library PPI Hubs BioGRID 2018
Set type: interaction partners of the named gene

Genes (19):
- atn-1 (Alpha-actinin, sarcomeric)
- C15H9.4 (Transmembrane and coiled-coil domains protein 2)
- cbd-1 (Chitin-binding domain protein cbd-1)
- csn-5 (COP9 signalosome complex subunit 5)
- dlat-1 (Dihydrolipoyllysine-residue acetyltransferase component of pyruvate dehydrogenase complex, mitochondrial)
- dlg-1 (Disks large homolog 1)
- edc-4 (FHA domain-containing protein)
- eif-2Balpha (Translation initiation factor eIF2B subunit alpha)
- F28H7.2 (DeHydrogenases, Short chain)
- hcp-1 (HoloCentric chromosome binding Protein)
- lev-11 (Levamisole resistant protein 11;Tropomyosin;Tropomyosin isoforms a/b/d/f;Tropomyosin isoforms c/e)
- lmn-1 (Lamin-1)
- npp-13 (Nuclear pore protein)
- npp-19 (Nucleoporin NUP35)
- npp-8 (Nucleoporin Nup133/Nup155-like C-terminal domain-containing protein;Nucleoporin Nup133/Nup155-like N-terminal domain-containing protein;Nucleoporin_N domain-containing protein)
- pah-1 (Phenylalanine-4-hydroxylase)
- plk-1 (Serine/threonine-protein kinase plk-1)
- uso-1 (Uso1_p115_head domain-containing protein)
- vit-6 (Vitellogenin-6)
